PMC9800263-mmc2.xlsx-Up In PC-3 1 Ug pDNA-Gene Name
Homo sapiens, Enrichr library Rummagene signatures

Study: PMC9800263
Set type: gene sets mined from supplementary tables of open-access papers
Resource: https://rummagene.com/

Labelled up (1245):
A4GALT, AADAC, AASS, ABAT, ABCA5, ABCA9, ABCB11, ABCC9, ABCD1, ABR, ACAN, ACE2, ACHE, ACKR4, ACOD1, ACP7, ACSL5, ACSM1, ACSM5, ACTA2, ACTBL2, ACTN2, ACVRL1, ADAM21, ADAM8,
ADAMTS1, ADAMTS4, ADAMTS5, ADAMTSL4, ADAP1, ADAR, ADGRB1, ADGRE1, ADGRF3, ADGRF4, ADM, ADM2, ADPRM, AFF3, AFP, AGAP1, AGBL2, AGR2, AGT, AIFM2, AIM2, AIPL1, AKR1C1, AKR1C2, AKR1C3,
AKR1C4, ALDH8A1, ALPK1, AMPH, ANG, ANGPT1, ANGPT2, ANGPTL4, ANKRD1, ANKRD31, ANO3, ANO9, ANXA10, AP3B2, APOBEC3B, APOBEC3D, APOBEC3F, APOBEC3G, APOBEC3H, APOD, APOL1, APOL2, APOL3, APOL4, APOL6,
AQP3, ARC, AREG, ARHGAP15, ARHGAP9, ARHGEF2, ARL14, ARL14EPL, ARL9, ARMH1, ARRDC3, ASAH2, ASB11, ASNS, ASS1, ATF3, ATOH7, ATP10A, ATP10D, ATP2B2, ATP6V0D2, ATP8B4, AVPI1, B2M, B3GNT2,
B3GNT7, B4GALT5, BACH1, BAMBI, BATF2, BBC3, BCL2A1, BCL2L13, BCL2L14, BCL3, BCL6, BCO1, BCO2, BDKRB1, BEST1, BEST2, BEST3, BEX1, BEX2, BHLHA15, BIK, BIRC2, BIRC3, BLZF1, BMF,
BMP2, BMP5, BOLL, BST2, BTBD17, BTC, BTG2, BTG3, BTK, BTN1A1, BTN2A1, BTN2A2, BTN2A3P, C1R, C1RL, C1S, C2CD4A, C3, C3AR1, CA13, CA2, CACNA1I, CACNG6, CACNG8, CALCRL,
CALHM5, CALR, CAMK1G, CAPN3, CAPSL, CARD6, CASP1, CASP4, CASP5, CASP7, CASP8, CASZ1, CATSPERG, CATSPERT, CAVIN2, CBLN3, CBS, CCDC117, CCDC181, CCDC68, CCDC73, CCL20, CCL22, CCL26, CCL5,
CCNA1, CCNL1, CCR1, CCR4, CCRL2, CD14, CD274, CD300A, CD300LB, CD34, CD36, CD55, CD68, CD7, CD74, CD79A, CD96, CDC14A, CDH12, CDH13, CDH8, CDHR4, CDK17, CDK5R2, CDKL5,
CDKN1A, CDKN2A, CDKN2B, CEACAM1, CEACAM19, CEACAM21, CEACAM5, CEACAM6, CEACAM7, CEBPB, CEBPD, CES3, CFAP45, CFAP53, CFAP54, CFAP57, CFH, CGAS, CH25H, CHAC1, CHD2, CHMP5, CHRNA1, CHRNB1, CHRNB2,
CHSY3, CIART, CITED2, CKAP4, CLCF1, CLCN6, CLDN1, CLDN12, CLDN14, CLDN23, CLEC1A, CLEC7A, CLIC3, CLTRN, CMPK2, CMYA5, CNR2, CNTN2, COL17A1, COL4A3, COL5A3, COX6B2, COXFA4L2, CP, CPA2,
CPA6, CPEB2, CPEB3, CPED1, CPNE5, CPNE8, CREBRF, CRELD1, CRYAB, CRYM, CSF1, CSF1R, CSF2, CSF3, CSGALNACT2, CTAGE1, CTAGE15, CTAGE4, CTAGE6, CTAGE8, CTAGE9, CTSS, CX3CL1, CXCL1, CXCL10,
CXCL11, CXCL16, CXCL2, CXCL3, CXCL5, CXCL6, CXCL9, CXCR3, CXXC4, CYP1A1, CYP1B1, CYP2J2, CYP4V2, CYTH1, DACT1, DAPP1, DCAF4, DCAF4L1, DCAF4L2, DCDC2, DCP1A, DDIT3, DDIT4, DDO, DDR2,
DDX60, DENND2D, DENND5A, DHDH, DHRS2, DHRS9, DIO2, DIO3, DLX2, DMD, DNAAF9, DNAJB4, DNAJB9, DNER, DSP, DTX3L, DUSP1, DUSP10, DUSP16, DYRK3, EBF1, EBF4, EBI3, ECM2, EDN1,
EFNA1, EGF, EGR1, EGR2, EGR3, EHD4, EID3, EIF2AK2, ELF1, ELF3, ELOVL7, ENDOD1, ENPEP, ENTREP1, EPGN, EPHA4, EPSTI1, ERAP1, ERICH3, ERLN, ERN1, ERRFI1, ESPNL, ETS2, EVX1,
EXOC3L1, FA2H, FAM162B, FAM20A, FAM3B, FAP, FAS, FBXO32, FBXO39, FBXO6, FCAMR, FCGR1A, FCGR1BP, FCGR3A, FCGR3B, FCMR, FGF13, FGF18, FGF19, FGF2, FGF7, FGL2, FLACC1, FLCN, FLRT3,
FLT3LG, FNDC3A, FOS, FOSB, FOXD3, FOXN2, FRMD4B, FRMPD1, FRMPD4, FSIP1, FSIP2, FYB1, GABARAPL1, GABARAPL3, GABRA2, GABRA6, GABRG1, GABRR2, GADD45A, GAL3ST4, GALNT12, GALNT3, GARIN1A, GARIN4, GARIN5B,
GATA4, GATA6, GBP1, GBP2, GBP3, GBP4, GBP5, GBP7, GCG, GCH1, GCNT1, GCNT3, GCNT4, GDF15, GEM, GLDN, GMNC, GMPR, GOLGA7B, GORAB, GPCPD1, GPM6A, GPR37L1, GPX3, GRB10,
GRB7, GRIK5, GRIN1, GRINA, GRIP2, GSAP, GSDMC, GTPBP2, H1-3, H1-4, H1-6, H2AC12, H2AC18, H2AC19, H2AC25, H2AC4, H2AC7, H2AC8, H2BC10, H2BC13, H2BC18, H2BC21, H2BC26, H2BC4, H2BC5,
H2BC6, H2BC7, H2BC8, H4C1, H4C11, H4C12, H4C13, H4C14, H4C15, H4C16, H4C2, H4C3, H4C4, H4C5, H4C6, H4C8, H4C9, HBB, HBD, HBP1, HDAC9, HDX, HEATR4, HEG1, HELB,
HELZ2, HEPH, HERC6, HERPUD1, HES7, HFE, HGD, HGF, HHIPL2, HIC1, HIP1R, HMCN2, HMGCS1, HMOX1, HNF4G, HORMAD2, HOXB3, HOXB4, HOXB9, HOXD13, HOXD3, HPSE, HRH1, HRK, HS3ST3B1,
HSH2D, HSP90B1, HSP90B2P, HSPA5, HYAL4, HYOU1, ICAM1, ICAM4, ID3, IDO1, IER5L, IFFO1, IFI27, IFI27L1, IFI27L2, IFI30, IFI35, IFI44, IFI44L, IFIH1, IFIT1, IFIT1B, IFIT2, IFIT3, IFITM1,
IFITM2, IFITM3, IFNA1, IFNA10, IFNA13, IFNA14, IFNA16, IFNA17, IFNA2, IFNA21, IFNA4, IFNA5, IFNA6, IFNA7, IFNA8, IFNB1, IFNL1, IFNL2, IFNL3, IFNLR1, IGFBP3, IGFBP6, IGFL2, IGFL3, IGFL4,
IHO1, IKZF2, IL10RA, IL11, IL12A, IL15, IL15RA, IL16, IL18BP, IL1A, IL1B, IL1RN, IL20, IL20RB, IL22RA1, IL23A, IL24, IL2RG, IL33R, IL4I1, IL6, IL7, IL7R, INHBA, INHBE,
INSIG1, INSM2, IQCN, IQSEC3, IRAK2, IRF1, IRF2, IRF6, IRF9, IRS2, ISG15, ISG20, ITGA2, ITGA5, ITGAM, ITIH4, ITPRIPL1, JAK2, JAKMIP3, JAM2, JAZF1, JDP2, JUN, JUNB, JUND,
KANSL1L, KBTBD8, KCNE4, KCNJ2, KCNN1, KCNQ4, KCNT2, KCNV1, KCTD14, KDM6B, KDM7A, KIAA1217, KLF2, KLF3, KLF4, KLF6, KLF7, KLF9, KLHDC7B, KLHL24, KLHL3, KMO, KPNA7, KRT14, KRT16,
KRT17, KRT33A, KRT6A, KRT6B, KRT6C, KRT75, KRTAP13-1, KRTAP13-2, KRTAP13-4, KRTAP20-2, KYNU, L1CAM, LAMA1, LAMP3, LAP3, LAPTM5, LBH, LDLR, LDLRAD4, LGALS3BP, LGALS9, LGALS9B, LGALS9C, LGMN, LIF,
LIMA1, LIN52, LINGO1, LIPG, LIPH, LMO2, LNPEP, LONRF3, LPAR5, LRCH2, LRIG3, LRP1B, LRP2, LRRN3, LSAMP, LSMEM1, LURAP1L, LVRN, LY6E, LY96, LYG1, LYPD3, MAFA, MAFF, MAFG,
MAJIN, MAK, MANF, MAP2, MAP3K8, MAP7, MAPK8IP2, MAST4, MASTL, MATK, MATN1, MC5R, MCL1, MDGA1, MEI1, METRNL, MFSD12, MIA2, MICA, MICB, MKX, MLKL, MLLT6, MMD2, MMP13,
MMP3, MNDA, MOB3C, MOBP, MOGAT1, MOV10, MR1, MRNIP, MSMO1, MST1R, MSX1, MT1X, MT2A, MTCL3, MTMR11, MUC1, MUC13, MVP, MX1, MX2, MXD1, MYADM, MYCT1, MYD88, MYH7B,
MYO1G, MYPN, N4BP1, N4BP2L1, NAB2, NAMPT, NAPA, NAT8, NAT8B, NAV3, NCAN, NCF2, NCKAP5, NCOA7, NDRG1, NECTIN2, NEK3, NEURL3, NFIL3, NFKBIA, NFKBIZ, NGFR, NIM1K, NKAIN1, NKD1,
NKX2-8, NKX3-1, NLRC5, NMI, NOCT, NOD1, NOD2, NOX3, NPC1L1, NPPA, NPPC, NR1D1, NR1H4, NR3C1, NR4A1, NR4A2, NR4A3, NR5A2, NRARP, NT5C3A, NT5E, NUAK2, NUB1, NUGGC, NUPR1,
NUTM1, NWD2, OAS1, OAS2, OAS3, OASL, ODR4, OGFR, OLR1, OPTN, OR4C6, OSCAR, OTOGL, OTUD1, P4HA3, PABIR3, PAQR9, PARM1, PARP10, PARP12, PARP14, PARP3, PARP8, PARP9, PATL2,
PCDH10, PCDH15, PCDH17, PCGF2, PCK2, PDCD1LG2, PDE4B, PDGFA, PDGFRL, PDIA4, PDK4, PDP1, PDZD2, PELI1, PERM1, PF4, PF4V1, PGGHG, PHAF1, PHF11, PIGA, PIGR, PIK3AP1, PIK3IP1, PIM1,
PINLYP, PIWIL4, PKD1L1, PKD1L3, PLA1A, PLA2G4A, PLA2G4C, PLAGL1, PLAUR, PLCG2, PLCZ1, PLEKHA4, PLEKHN1, PLEKHS1, PLSCR1, PLSCR4, PLVAP, PLXNA3, PLXNC1, PMAIP1, PML, PNP, PNPT1, PNRC1, POF1B,
PPFIA4, PPM1K, PPP1R15A, PRDM1, PRDM16, PRKD2, PROCR, PROX1, PRPH, PRR15, PRRG4, PRSS16, PRSS23, PRUNE2, PSG1, PSG3, PSG4, PSG6, PSG7, PSG8, PSG9, PSMB10, PSME1, PSME2, PTGER3,
PTGER4, PTGS2, PTK2B, PTN, PTPRB, PTPRH, PTPRR, PTPRZ1, PTX3, PYGM, PYHIN1, RAB19, RAB24, RAB37, RAB39B, RAB42, RAB9A, RAET1E, RAET1G, RAET1L, RANBP3L, RASD1, RASGEF1B, RASGRP3, RASSF1,
RASSF6, RASSF9, RBCK1, RBM11, RBM43, RBMS2, RCSD1, RDH12, REC8, RELB, REM2, RENBP, RESF1, RET, RFX8, RGS2, RGS20, RGS22, RGS4, RGS6, RGS9, RHBDD3, RHCE, RHCG, RHD,
RHEBL1, RHOB, RHOH, RICTOR, RIGI, RIMS2, RINL, RIPK2, RIPOR2, RIT1, RNASEL, RND1, RND3, RNF122, RNF149, RNF19B, RNF213, RNF223, ROBO4, RORC, RP2, RPS6KC1, RRAD, RRAGC, RSAD2,
RSPO3, RTL5, RTL9, RTP4, RUBCN, RUFY4, RUNX2, RXFP1, S1PR1, SAA1, SAA2, SAMD9L, SAMHD1, SAR1A, SAT1, SBK3, SCARB2, SCIN, SCN3A, SCX, SDK2, SDS, SDSL, SEC11C, SECTM1,
SELE, SELENOK, SELENOS, SELL, SEMA3A, SEMA3D, SEMA4A, SERPINB2, SERPINB3, SERPINB4, SERPINE1, SERPING1, SESN2, SFR1, SGCZ, SHFL, SHH, SHOC1, SIK1, SLAMF7, SLAMF9, SLC10A1, SLC12A7, SLC15A3, SLC16A12,
SLC16A6, SLC1A3, SLC22A1, SLC22A15, SLC25A28, SLC26A7, SLC27A6, SLC2A12, SLC2A13, SLC30A1, SLC30A2, SLC31A2, SLC3A2, SLC41A2, SLC6A9, SLC71A1, SLC7A11, SLC7A5, SLC8A2, SLC9C1, SLCO1C1, SLFN5, SLITRK3, SMCO2, SMIM31,
SMOX, SMPD3, SMTNL1, SNAI1, SNAPC1, SOAT2, SOCS1, SOD2, SP100, SP110, SP140, SP140L, SP6, SP8, SPACDR, SPAG6, SPDYA, SPINK1, SPINK6, SPINK7, SPOCK2, SPRY2, SPSB1, SPTA1, SQOR,
SQSTM1, SRPK3, SSC5D, SSUH2, ST8SIA4, STAP2, STARD4, STARD5, STAT1, STAT2, STAT6, STC1, STC2, STEAP1, STEAP1B, STING1, STK32A, STX3, SULF1, SUSD4, SV2A, SWT1, SYN1, SYNPO2, SYT13,
SYT5, SYTL3, SYTL5, TAC3, TACSTD2, TAF1A, TAF4B, TAGAP, TAP2, TAPBP, TAPBPL, TAS1R1, TCF4, TCIM, TCN2, TCP11L2, TDRD7, TENT5A, TEP1, TEX14, TEX29, TFPI2, TGIF1, THBD, THEMIS2,
THSD1, THSD7A, THSD7B, TICAM1, TINCR, TIPARP, TLDC2, TLR1, TLR2, TLR3, TM4SF19, TMC8, TMEM140, TMEM154, TMEM171, TMEM200A, TMEM217, TMEM217B, TMEM229B, TMEM239, TMEM255A, TMEM40, TMEM50A, TMEM51, TMEM62,
TMEM92, TNFAIP3, TNFAIP6, TNFAIP8, TNFRSF10A, TNFRSF10B, TNFRSF10C, TNFRSF10D, TNFRSF1B, TNFRSF8, TNFRSF9, TNFSF10, TNFSF13, TNFSF13B, TNFSF14, TNFSF18, TNFSF9, TNIP1, TP63, TRADD, TRAF1, TRAF3IP2, TRANK1, TREX1, TRIB3,
TRIM14, TRIM21, TRIM25, TRIM36, TRIM38, TRIM54, TRIM56, TRIM69, TRIM72, TRPC4, TRPV3, TSC22D1, TSC22D3, TSKU, TSPYL2, TSSK6, TTC21A, TTC39B, TTC9B, TTLL6, TULP2, TVP23B, TVP23C, TVP23C-CDRT4, TXNIP,
TYMP, UBA7, UBC, UBE2L6, UBN2, UBQLNL, UCP3, UGT3A1, UGT3A2, ULBP1, ULBP2, ULBP3, UNC13A, UNC93B1, USP18, USP41P, VANGL2, VARS2, VEGFC, VGF, VILL, VSIG8, VWA3B, VWCE, WARS1,
WDR72, WDR86, WFDC5, WHAMM, WNT9A, XAF1, XBP1, XDH, XIRP1, XIRP2, XKR9, XRN1, YPEL2, ZBP1, ZBTB10, ZBTB32, ZBTB43, ZC3H12A, ZC3H12C, ZC3HAV1, ZCCHC2, ZEB2, ZFAND2A, ZFP36, ZFP36L1,
ZFYVE26, ZHX2, ZMYND15, ZNF107, ZNF136, ZNF208, ZNF235, ZNF296, ZNF333, ZNF486, ZNF506, ZNF608, ZNF679, ZNF722, ZNF729, ZNF735, ZNF91, ZNF99, ZNFX1, ZNRF2
